salivary gland cancer
Rattus norvegicus, Alliance of Genome Resources disease annotations

An oral cavity cancer that is located in the salivary gland.

Identifier: DOID:8850
Synonyms: cancer of salivary gland; malignant neoplasm of salivary gland; malignant tumor of the salivary gland
Parent terms: is a oral cavity cancer; is a Salivary Gland Neoplasms
Child terms with annotated genes: salivary gland carcinoma (5)
Evidence codes: IEA electronic annotation

Associated genes (1):
- Gon4l (gon-4 like): implicated via orthology, IEA based on Gon4l (Mmu)

Further genes annotated to more specific terms (5):
Kdr Mir155 Mtus1 Ptgs1 Uchl1
